Set: ISL1 human tf ARCHS4 coexpression
Species: Homo sapiens
Database: Enrichr library ARCHS4 TFs Coexp
Set type: genes whose expression correlates most with the named gene across public RNA-seq samples
Resource: http://amp.pharm.mssm.edu/archs4

Genes (299):
TMOD1, WNT4, EDN3, ARFGEF3, ARX, RGS7, SLC36A4, TMEM59, PCSK2, ZDHHC2, PARM1, ALDH1A1, GRIA3, CHGB, GCNT4, ATP6AP2, SEC22B, USH1C, BMP5, SLC30A8, ASXL3, PLCE1, ACOXL, HEPACAM2, HSD17B14,
SAMD12, SPCS1, SUSD4, RGS4, ZNF969P, MTMR7, SLC35B1, ABCA5, FXYD2, POU6F2, SCG2, GNG4, AMER3, PRELID3B, FFAR1, HMGCLL1, EGR4, SCGB2A1, TTC39A, KCNMB2, MBOAT4, MEI4, ABHD15, C10orf95, SUSD6,
SMPD1, TLK1, BTG2, CDC42EP3, NFE2L3P1, SELENOT, ETNK1, TMED6, GAS2, TM4SF4, ZKSCAN1, GCH1, PARVB, RAI2, FAR2P2, RFX6, FAM3B, CEP15, GNAS, CD46, LRP11, VWA5B2, NR0B1, STRN3, SLC41A2,
SEC11C, QDPR, CIMIP2C, SSTR1, GIPR, CFC1, CFC1B, RP5-1047A19.6, KCNJ6, DNAJC12, ARHGAP1, TMED8, AC006355.3, RWDD2B, PAM, ATP6V1D, G6PC2, MTND4P26, ST18, MRLN, KCNC4, PALS2, TMEM17, GPX3, PDK4,
HOOK1, MOB1B, TSPAN12, ETFDH, LIN7C, PFKFB2, ICA1, MAN1A1, FXYD6-FXYD2, KCNK3, TUSC3, SLX4IP, FYB2, WSB2, F10, SLC2A13, RGPD5, TCEAL1, AL513412.1, C2CD4B, SIM1, CHGA, CPNE8, PDE3B, CADPS,
VWA5A, PCBD1, RP11-33B1.1, PEMT, TMEM236, PAX6, SCG3, SLC35G2, TMEM196, CD99, PDCD4, A1CF, FFAR4, RSPH14, ELAPOR1, ADGRG2, LCLAT1, CSNK1A1, ANXA7, HS6ST3, RP11-5A11.1, GCK, USP2, TSPAN7, RGS9,
OCLN, SYNJ2BP, PAPSS2, PTEN, CNTN1, FNDC3A, SLC35F4, PIGP, SAMD5, NOL4, PNPO, RAB26, KCNK16, SHISAL2B, PTPRN, SYNGR4, SNX18P1Y, RP11-460G11.2, ATP6V0B, C2CD4A, TSPYL1, CBX6, TMEM61, ST8SIA3, RP11-385J1.3,
TVP23B, USP41P, SERTAD4BP, MPC2, MYO3A, RIMS2, TMEM14A, ENTPD3, MIA2, LOXL4, TENT5A, TMEM176B, CARMIL1, NAA20, MAFB, SSR1, SLC2A3P2, IGSF22, TSPAN2, GSTO2, GAD2, SSR4, RAB3B, NUDT19, ACVR1C,
FAM167A, DNAJC3, PLCXD3, KCNA5, ENPP5, CASR, ABCC8, GLS, PHKG1, SLC7A8, FGF14, CACNB2, SLC25A34, CRYBA2, INO80D, GPR119, GCG, CYP4F24P, NKX2-2, SST, DZIP3, THAP5, SMIM22, ERO1B, NT5DC3,
CNTN4, PTPN3, INS, NEUROD1, FAM76A, SSTR3, DYNLT3, ZDHHC14, ERLN, MTUS2, TMED4, TTC8, KCNH6, FNIP1, LMBRD1, SLC7A2, CPEB4, CDC42BPA, AKAIN1, FAM174B, PHTF2, ENPP2, TPD52, REEP3, EGR1,
RCAN3, PRXL2C, DEPP1, CHST9, RP11-278L15.6, WSCD2, SLC38A4, TMEM176A, RIN2, SPAG16, GC, RNASEK-C17orf49, RGPD6, TTR, RPH3AL, CEP126, RRAGD, SCAPER, SCGN, DNAJC16, CNNM1, PTPRN2, SAR1B, NR0B2, RNASEK,
EYA3, GOLT1A, USH2A, CLU, TOM1L1, CPE, CYSTM1, TOR1AIP2, FAP, BEX1, TMEM33, RIMBP2, SMARCA1, SSTR2, MCOLN3, RAB33B, KCNB2, QPCT, PTS, CIROZ, INS-IGF2, ELL2, UCN3, RP11-16E23.4
